Organism: Homo sapiens
Source: miEAA, miRTarBase mature

microRNAs (5):
- hsa-miR-186-5p
- hsa-miR-324-3p
- hsa-miR-34a-5p
- hsa-miR-484
- hsa-miR-744-5p

microRNA set: MED15
